Organism: Homo sapiens
Source: ChIP-Atlas target genes
Method: ChIP-seq peaks within 1 kb of the transcription start site, averaged over public experiments; at most 1,000 genes are listed

Genes ranked by mean peak score (793):
ZBTB2, HSPA8, KAT6B, FARP2, FAM86B1, TMEM87B, SPATC1L, EEF2KMT, MZF1, CASP9, CIC, HSPE1-MOB4, HSPE1, HSPD1, TRIM13, TMEM53, ARMH1, SF1, H3-3A, SBNO1, OCEL1, ZNF784, PACS2, BRF1, ZNF444,
CCM2, POMT2, GSTZ1, ANKRD10, UBE2D3, CISD2, FSIP1, HNRNPA0, ZBTB37, DYRK1A, FOXN2, CYTH2, OPA3, THAP9, SEC31A, KLHL26, HSPH1, ZNFX1, XPO1, NT5C3A, HAPSTR1, PHRF1, TRMT1L, SWT1, KMT2A,
ZBTB35, TMEM141, CCDC59, TCAF2, PCGF1, MLH1, KMT5C, EPM2AIP1, GATAD2B, FBRS, ENSA, CRY1, ZMYM2, ZNF558, ASMTL, SEH1L, PIP4P1, PTPN2, SOD2, PIN1, ACAT2, GSK3B, ZNF446, FAM76B, DUX4,
CEP57, HTT, MTMR4, EOLA1, CNOT3, CDV3, ARRDC4, VDAC2, SYNCRIP, NUDT15, SP1, PPP3CB, VPS35, TCF25, TPR, ODR4, METTL13, MTIF3, SERPINI1, PDCD10, GRSF1, VPS37A, LRRC42, IFT25, DLG4,
CNOT7, CENPN, WARS2, SIVA1, TEF, HUS1, PCNX4, TOMM40, ZC4H2, TSACC, RBMXL1, KYAT3, ITFG2, CCT3, ATF7-NPFF, ATF7, CEP41, ATP8B3, PRKCSH, KAT8, ODAD3, TMEM91, MGAT1, B9D2, SLC35E2B,
DHX9, KPNB1, UBE2S, SMARCA5, MAZ, FAM133B, ZNF124, CTAGE6, ZNRF2, VPS35L, UPF2, SQLE, RALY, MANEA, EBAG9, SPOP, RMI1, HNRNPK, BCL2L1, PDIA4, ELL, TMEM80, FAM168A, DEAF1, ZC3H10,
VMAC, NDUFA11, H4C1, PHF20, WDR62, THAP8, CUL3, MBD4, IFT122, HNRNPD, ENO1, NUCB2, UBE2I, ZNF740, TMEM106B, FHIP1B, CSAD, ANKRD12, LPCAT3, AP2A1, AKTIP, PRPF40A, ARL6IP6, NAP1L1, JUND,
TMEM18, ALS2, YWHAG, PRR3, GNL1, TTC14, USP17L17, MYADM, KIAA1586, ZNF654, SWSAP1, CGGBP1, UTP18, MBTD1, MAD2L1, CFAP206, CDH7, H4C15, H4C14, H3C15, H3C14, H2AC19, H2AC18, SAMD4B, LYRM2,
LRRC34, SYS1, ACAP2, ZNF566, ZNF337, RBIS, NBPF1, MSMO1, ZFAND2B, STIP1, EIF5A, RAP2A, CS, CFAP410, SEC22C, NREP, NKTR, EEF1A1, CCDC91, SSX2IP, SRD5A1, ZSWIM9, LIG1, FNTB, PABPN1,
TRIQK, GCA, EIF4E, WDR7, VAMP1, TARBP2, CEP126, PPP2R1A, IDI1, YPEL5, GSK3A, NUCKS1, OARD1, NFYA, COX18, LMBR1, PSMG1, KIFAP3, ADPRHL1, RPS6KA5, DGLUCY, GPBP1L1, CIPC, TRIM24, PGRMC2,
EEPD1, SIAH2, ATXN7L3, AGPAT5, VPS26C, RNF38, RFX1, PDE6D, OSBPL8, KHDRBS2, COPS7B, TCAF1, SF3B6, H4C11, GGPS1, FAM228B, ARID4B, NEK10, COQ7, COMMD8, NCOA2, HNRNPA2B1, CBX3, WTAP, CACYBP,
ZNF687, SLC25A32, SEL1L, IQUB, DCAF13, C14orf119, ACIN1, NFE2L1, ANKRD36C, UBFD1, RBKS, EARS2, CDK4, BABAM2, SSBP2, RGL1, KLHL32, ARPC5, USP22, PGAP2, LMBRD1, SYT5, COX20, RAB4B, NUDCD1,
H2AZ1, PKNOX1, CNOT4, NDUFS3, KBTBD4, BCL10, VPS13A, RGS7, MSTO1, CHMP3, SKIL, MIER1, DNAI4, RPS6KC1, LARP4B, CCDC9, TAF1D, SETD5, KCTD9, CDCA2, BKGD, PARPBP, NUP37, ZNF33A, USP17L15,
TSEN34, TP53I3, RHBDD1, PUM2, PJA2, NARF, MBOAT7, TANC2, HACL1, BTD, RRM2, ELMOD2, WDTC1, SHOC2, BBIP1, SECISBP2, CD164, SVIP, RNF139, DYNC1LI1, RPL7, RDH10, TP53BP1, SYCP2, OXSR1,
FAM217B, EIF4G2, CEP295, RTN4, INTS13, FGFR1OP2, CCNT2, UBE2E3, TRMT5, SLC38A6, RBM46, LEPROT, LEPR, DKC1, AP1S1, SRGAP2B, MRPS18B, HSPA13, RUMY4, RUMY3, RAB33B, USF3, PRPF38B, MTCP1, FER,
CMC4, CEP192, BRCC3, ACTL6A, NPHP3, GPBP1, TTLL5, SYNGR4, STAC, SETDB2, KBTBD3, ERG28, EFEMP1, CAB39L, BAG2, AASDHPPT, PCID2, IKZF2, CUL4A, CCDC171, FBXL12, OTUD6B, GAGE1, ADI1, TADA3,
ARPC4-TTLL3, ARPC4, MSANTD4, METAP1, DNAJC1, CYP2R1, CROT, HMGB2, POLE4, NCK1, FAM20B, TECR, SLC35D1, KLF16, KANSL1L, HECTD1, FBXO5, DNAJB1, CNOT8, RGPD3, RAD23B, MBIP, SCCPDH, PEX5, EOLA2,
ZSCAN22, PNPLA8, NFYC, ANAPC10, ABCE1, USP1, CHRM3, ANGEL2, PITRM1, RAB27B, OSTF1, NMRK1, RANBP17, ETF1, TPT1, SDE2, MAP3K3, DESI2, SORCS1, CFAP44, ZKSCAN5, SLC35F1, NR1D2, NKIRAS1, SESN1,
RDH14, MPC2, DCAF6, CEP57L1, SRGAP2, HNRNPL, RUMY1, CD55, SLAIN2, EDEM1, CARS2, METTL1, EEF1AKMT3, KATNAL1, CBX8, PTPN20, MZT1, BORA, ZNF565, ZNF146, PRKN, PACRG, KDM4A, OPN3, FRG1,
CHML, RABGAP1, LSS, NUMA1, LRTOMT, CTAGE8, CTAGE4, DYNLL1, ARL6, WDR89, TFAM, POFUT3, FCHSD2, RRAS, ZNF217, TDP2, POLR3D, GKAP1, ACOT13, PPP5D1P, CALM3, TRIM32, FDX1, ASTN2, RWDD1,
CALR, PABPC1, SCLY, SEPTIN7, CKAP2, RNF31, PSME2, FAM161B, COQ6, HNRNPDL, ENOPH1, HSPA9, PICALM, PCBP1, IBA57, FBXW11, FAM86B2, PTBP1, KNTC1, DNPEP, DNAJC19, C14orf39, TOGARAM1, KLHL28, CTDP1,
AASDH, UPF3A, OGDH, H2BC11, H2AC11, ATP8A1, TRMO, SRRD, HPS4, SCLT1, C4orf33, ALKBH7, SELENOT, HSP90B1, EHD1, ATP5MC2, ATF1, ANKRD18B, HMGN1, DDX59, ZBTB18, RBX1, ZNF24, OXNAD1, DPH3,
DRAM2, CEPT1, ZGRF1, TFDP2, PXMP2, PRDM10, POLE, LARP7, CPPED1, PSMB8, GRM7, DDIT3, WASHC4, USP37, SCYL3, PDGFD, PAN3, MAPRE1, EXO1, CNOT9, C1orf53, TUT4, PPP6R3, DNAJC27, MRPS14,
ZNG1F, ZNG1E, ZNG1C, IFT70B, PSTK, AHCYL2, UBAP2, SHQ1, SRPRB, PCBP3, CTPS1, ABCB8, PGBD2, NXPE3, COLEC11, HNRNPF, HDAC4, RPS29, RBM48, PEX1, INAFM1, CLDND1, IRAK1BP1, ASAH1, ACADM,
PLAG1, MVK, LSM5, COMMD10, CHCHD7, AVL9, ASF1B, UVRAG, PAFAH1B2, HSPBP1, NRL, KAT5, HIPK1, DCAF11, C16orf46, ZDHHC5, TUT1, MTHFD2L, INTS9, HMBOX1, BBS9, TSGA10, MLLT10, LOC389831, CTNNBIP1,
C2orf15, FAM162A, MIX23, STT3B, GOLGB1, TMEM161B, SACS, PCNA, PCCB, ANKRD36, WDFY2, TMEM126B, STARD4, SFR1, DLG2, ADSS2, WDR74, TRPC1, RFC5, NPM1, G3BP1, ECI2, PURB, DIPK2A, CCDC28A,
ODAD1, ZBTB20, RRBP1, RBM7, ETS1, DCTN1, DCLRE1B, C11orf71, B3GALNT1, AP4B1, AMMECR1L, ZHX1-C8orf76, ZHX1, ZBED5, UCP2, MICU2, CCT2, USP53, TDG, KDM3A, ARRDC1, ALMS1, YWHAZ, SDR39U1, SAXO6,
IL1RAP, CTCF, STK35, ARHGEF5, THYN1, PMS1, ORMDL1, KDM8, AKIRIN1, ACAD8, ZBTB44, RCC2, SIK2, SEC61A1, POLR3E, MTMR7, FAR1, ARL4A, TPCN1, DRC10, ELOC, CADM2, PGR, P4HA1, L3MBTL1,
ERAP1, CCDC68, ASXL1, REV3L, FAM174A, CDCA7L, BRPF1, ASNS, OR10G4, AGRN, SPATA6, FAM110A, DYNC2H1, DCAF8, YY1, GLCCI1, DTX2, CRB1, ACTR3, PRKG2, POLI, PCM1, CASC3, UBP1, PTMA,
MARCHF1, DYNC2I1, CKS2, RSU1, H2AZ2, ATP6V1H, SLC25A19, P3H1, ATP5MC1, SNAPC2, RNF13, CDC6, POU3F2, MXI1, SLC25A42, HSD17B12, FAM171B, ATP7B, ALG11, SPACA1, CYP51A1, ARHGAP39, ANKRD20A1, UBE3C, PLCXD2,
PARP2, NXNL2, DNAJC21, DNAJC13, TTC3, PIGP, NPY5R, HNRNPA3, UBXN4, TMEM65, TBCB, POLR2I, NME6, CANX, ACBD6, SACM1L, NFRKB, MYH10, GOLGA5, BNIP3L, TLR2, MLEC, CENPC, ALG9, SFXN2,
CDK13, ARL3, RCOR3, NDUFB2, GRIA4, EMC2, DGKE, C17orf67, USP15, FNIP1, ATF2, SPCS1, OCIAD1, GLT8D1, WASL, SATB1, ATOH7, TPP2

Factor: USP20 (ubiquitin specific peptidase 20)
